PRDM15 (PR/SET domain 15)
Homo sapiens, TransmiR v3, ChIP-seq

Level 1: binding at a predicted promoter (47):
hsa-mir-636, hsa-mir-4793, hsa-mir-4473, hsa-mir-6835, hsa-mir-4672, hsa-mir-6772, hsa-mir-3646, hsa-mir-1244-1, hsa-mir-330, hsa-mir-5188, hsa-mir-3664, hsa-mir-12127, hsa-mir-30d, hsa-mir-6796, hsa-mir-6515, hsa-mir-4641, hsa-mir-9-2, hsa-mir-6794, hsa-mir-6780a, hsa-mir-10396a, hsa-mir-7974, hsa-mir-548j, hsa-mir-629, hsa-mir-4729, hsa-mir-30b,
hsa-mir-4669, hsa-mir-3661, hsa-mir-6795, hsa-mir-12136, hsa-mir-1302-10, hsa-mir-7109, hsa-mir-3665, hsa-mir-3927, hsa-mir-1302-3, hsa-mir-4474, hsa-mir-4422, hsa-mir-6513, hsa-mir-9-1, hsa-mir-5696, hsa-mir-626, hsa-mir-3648-2, hsa-mir-6889, hsa-mir-582, hsa-mir-6859-2, hsa-mir-6762, hsa-mir-7-3, hsa-mir-12135

Level 2: binding at a promoter supported by high-throughput data (36):
hsa-mir-1229 hsa-mir-1253 hsa-mir-1294 hsa-mir-151a hsa-mir-1908 hsa-mir-26a-2 hsa-mir-26b hsa-mir-324 hsa-mir-33a hsa-mir-3914-2 hsa-mir-4281 hsa-mir-4485 hsa-mir-4699 hsa-mir-4714 hsa-mir-4764 hsa-mir-4768 hsa-mir-5192 hsa-mir-5193 hsa-mir-562 hsa-mir-588 hsa-mir-612 hsa-mir-6125 hsa-mir-613 hsa-mir-643 hsa-mir-6802
hsa-mir-6803 hsa-mir-6804 hsa-mir-6824 hsa-mir-6825 hsa-mir-6852 hsa-mir-6853 hsa-mir-6854 hsa-mir-6859-3 hsa-mir-762 hsa-mir-7703 hsa-mir-7976
